# Abch atp-binding cassette transporter subfamily (ABCH)

Organism: Drosophila melanogaster
Source: FlyBase gene groups

Members (3):
- CG11147 (uncharacterized protein)
- osy (oskyddad)
- snu (snustorr)

Identifier: FBgg0000550
Parent terms: subgroup of Atp-binding cassette transporters (ABC-T)
